microRNA set: GO0031683 g protein beta gamma subunit complex binding
Species: Rattus norvegicus
Database: miEAA, miRWalk GO mature

microRNAs (3):
rno-miR-342-3p, rno-miR-290, rno-miR-150-5p
